# estrone sulfotransferase activity

Organism: Mus musculus
Source: Gene Ontology annotations
Aspect: molecular function
Evidence codes: IEA electronic annotation; ISO sequence orthology; ISS sequence or structural similarity

Catalysis of the reaction: 3'-phosphoadenosine 5'-phosphosulfate + estrone = adenosine 3',5'-bisphosphate + estrone 3-sulfate.

Genes annotated directly (1):
- Sult1e1 (sulfotransferase family 1E, member 1): enables, IEA; ISS; ISO

Identifier: GO:0004304
Synonyms: estrone sulphotransferase activity
Parent terms: is a sulfotransferase activity
